# Leiomodins (LMOD)

Organism: Homo sapiens
Source: HGNC gene groups

References: PMID:11318603.

Members (3):
- LMOD2 (leiomodin 2)
- LMOD1 (leiomodin 1)
- LMOD3 (leiomodin 3)

Identifier: HGNC group 2118
Parent terms: subgroup of Tropomodulins (TMOD)
